Organism: Homo sapiens
Source: Enrichr library CCLE Proteomics 2020
Set type: proteins with high abundance in a cell line or tissue by mass spectrometry
Resource: https://portals.broadinstitute.org/ccle

Genes (229):
ABHD10, ABO, ACSF3, AFG2B, AIRIM, AKAP12, ALDH1A3, ALDOB, ANKRD36, AP1S3, AP3S1, ARAP3, AREG, ARHGAP12, ARHGAP28, ARHGEF3, ARIH1, ARL5A, ASNS, BCCIP, BEND7, BRSK2, C2orf42, C3orf52, CAPRIN2,
CARM1, CC2D2A, CCNE1, CCT3, CCT8, CD109, CD248, CDCP1, CDK9, CHORDC1, CKB, CLCN4, CNNM1, CPNE3, CPNE7, CPOX, CTC1, CTU2, CUTC, CWF19L1, CYP24A1, CYP4F22, DCAF1, DCAF4, DDX11,
DDX25, DDX6, DFFB, DNMBP, DTWD1, DUSP4, DVL1, EEF1AKMT2, EIF3A, EIF3C, EIF3D, EIF3E, EIF3H, EIF3L, EIF3M, EIF4A3, ELAC1, ELP3, ENOX2, ENTPD5, ERI1, ERRFI1, ETNK2, EYA3, EZR,
FABP4, FAM9C, FAT3, FBXL19, FBXO2, FBXO9, FSCN1, GASK1B, GEMIN5, GPSM2, GTF2F2, HACD2, HERC3, HERC5, HIF1A, HOXC13, HROB, HSDL1, HSP90AA1, HSP90AB1, HSP90AB3P, HSPA12A, ID1, IDE, IGSF9,
ISYNA1, ITPRID2, JAKMIP2, KBTBD6, KCNK6, KRTCAP3, L3MBTL3, LARGE1, LARP6, LHPP, LRRC17, LSM12, MAGEB2, MALT1, MAP2K4, MAP3K10, MBNL2, MFHAS1, MYH4, MYO7A, N4BP2L1, NAA20, NAALAD2, NEIL2, NEMF,
NHLRC2, NLRP2, NOB1, NPR2, OBSCN, PAPSS1, PDP1, PHAF1, PHLDA2, PKN3, PLCB3, PLCG2, PLD6, POLI, POLL, POU4F1, PPARG, PPAT, PPP3CA, PPP3R2, PRLR, PRODH2, PTPRE, PYCR1, R3HDM4,
RABGGTA, RAD51C, RBP1, RBP7, RFC5, RHOA, RHOF, RNF10, RPGRIP1L, RPL11, RPL12, RPL21, RPL22L1, RPL23, RPL24, RPL27A, RPL9, RPLP0, RPS15A, RPS19, RPS3, RPSA, S100A4, SBNO2, SCNN1G,
SEC23IP, SERPINB10, SERPINB9, SERPINC1, SETD6, SHQ1, SLC16A3, SLC35H1, SLC38A2, SLC3A1, SLC9A3, SMAGP, SNRK, SPATA13, SRP68, STK11, STK39, STX10, SWI5, SYT1, TBC1D8, TCF25, TEDC1, TEDC2, TEN1,
TENT4B, TERF2, THEMIS2, THG1L, TMCO4, TMEM39A, TNFRSF6B, TRDMT1, TRIM25, TRIM6-TRIM34, TRIM63, TRIM72, TRMT10A, TRMT44, TRPC6, TTBK1, TUBE1, UPK3B, USP10, WIPF3, WRNIP1, XRCC5, XRCC6, ZNF16, ZNF419,
ZNF689, ZNF791, ZNF823, ZXDB

Gene list: HCT116 LARGE INTESTINE TenPx04
